Gene group: Neuropeptides
Species: Homo sapiens
Database: HGNC gene groups
Identifier: HGNC group 1902
Parent terms: subgroup of Receptor ligands
Child terms with annotated genes: Tachykinin precursors (TAC) (3); Endothelins (EDN) (3); Arginine vasopressin/oxytocin peptide family (2); Gonadotropin releasing hormone family (GNRH) (2); Natriuretic peptides (NPP) (3)

Members (57):
NPVF UCN2 NTS TRH UCN3 PMCH CALCB GIP CRH ADM AGRP NPY MLN SCT RLN2 CALCA NMU CCK PYY ADM2 KNG1 HCRT SST PENK NPB
NPFF LEP GALP UTS2 RLN3 GHRL GAL AGT PNOC PDYN PRLH KISS1 PPY NPS APLN PRL INS NPW VIP UCN GAST IGF2 ADCYAP1 IAPP RLN1
CHGA PTHLH IGF1 GRP GHRH NMS POMC

Further genes annotated to more specific terms (13):
GNRH1, TAC4, AVP, EDN3, OXT, NPPA, NPPB, TAC3, GNRH2, EDN1, EDN2, NPPC, TAC1
